Organism: Aspergillus nidulans FGSC A4
Source: Gene Ontology annotations
Aspect: molecular function
Evidence codes: IEA electronic annotation

Genes annotated directly (2):
- ANIA_08417 (uncharacterized protein): enables, IEA
- ANIA_10110: enables, IEA

Further genes annotated to more specific terms (1):
ANIA_02525

GO term: amino-acid racemase activity
Catalysis of the reaction: an L-amino acid = a D-amino acid.
Identifier: GO:0047661
Parent terms: is a racemase and epimerase activity, acting on amino acids and derivatives
Child terms with annotated genes: serine racemase activity (1)
